Organism: Homo sapiens
Source: Probes & Drugs

Targets (16):
- GABRA1 (gamma-aminobutyric acid type A receptor subunit alpha1): biochemical pActivity 6.3
- GABRA2 (gamma-aminobutyric acid type A receptor subunit alpha2): biochemical pActivity 6.3
- GABRA3 (gamma-aminobutyric acid type A receptor subunit alpha3): biochemical pActivity 6.3
- GABRA4 (gamma-aminobutyric acid type A receptor subunit alpha4): biochemical pActivity 6.3
- GABRA5 (gamma-aminobutyric acid type A receptor subunit alpha5): biochemical pActivity 6.3
- GABRA6 (gamma-aminobutyric acid type A receptor subunit alpha6): biochemical pActivity 6.3
- GABRB1 (gamma-aminobutyric acid type A receptor subunit beta1): biochemical pActivity 6.3
- GABRB2 (gamma-aminobutyric acid type A receptor subunit beta2): biochemical pActivity 6.3
- GABRB3 (gamma-aminobutyric acid type A receptor subunit beta3): biochemical pActivity 6.3
- GABRD (gamma-aminobutyric acid type A receptor subunit delta): biochemical pActivity 6.3
- GABRE (gamma-aminobutyric acid type A receptor subunit epsilon): biochemical pActivity 6.3
- GABRG1 (gamma-aminobutyric acid type A receptor subunit gamma1): biochemical pActivity 6.3
- GABRG2 (gamma-aminobutyric acid type A receptor subunit gamma2): biochemical pActivity 6.3
- GABRG3 (gamma-aminobutyric acid type A receptor subunit gamma3): biochemical pActivity 6.3
- GABRP (gamma-aminobutyric acid type A receptor subunit pi): biochemical pActivity 6.3
- GABRQ (gamma-aminobutyric acid type A receptor subunit theta): biochemical pActivity 6.3

Compound: FASIPLON
